Set: Ca2+ Reabsorption Decline in Intestine
Species: Homo sapiens
Database: Enrichr library Elsevier Pathway Collection
Set type: genes taking part in a curated pathway
Resource: http://www.transgene.ru/disease-pathways/

Genes (11):
- GNAS (GNAS complex locus)
- TRPV6 (transient receptor potential cation channel subfamily V member 6)
- TRPV5 (transient receptor potential cation channel subfamily V member 5)
- ATP2B1 (ATPase plasma membrane Ca2+ transporting 1)
- PTH1R (parathyroid hormone 1 receptor)
- PTH (parathyroid hormone)
- SP1 (Sp1 transcription factor)
- S100G (S100 calcium binding protein G)
- SLC8A1 (solute carrier family 8 member A1)
- CREB1 (cAMP responsive element binding protein 1)
- VDR (vitamin D receptor)
